Gene set: ERG6
Organism: Saccharomyces cerevisiae
Source: YeastEnrichr library PPI Hubs BioGRID 2018
Set type: interaction partners of the named gene

Genes (83):
PEX13 SSA1 RPN11 MTF1 COX7 FOL1 PEX5 FMP52 PEX10 PEX31 PEX29 ERG2 SBP1 LAM6 DYN1 MDV1 TIM54 RPN1 DPM1 SSB1 DJP1 GET1 FIS1 SSA2 OM14
TOM22 SSA4 ERG5 DAP1 SEN15 ERG27 IML2 PEX2 INP1 GIS2 ERG25 MCR1 CBR1 PTH2 ERG7 PEX12 SPC1 DSL1 RPN10 ERG4 ERG9 GSF2 FAT1 TSC22D1 KAP123
PEX32 RTN1 ERG26 ERG3 ERG28 NUR1 MDM34 DIC1 AYR1 SEC72 DHH1 JSN1 MMM1 ATP3 QCR9 TOM71 ERG11 PEX25 YOR097C PEX30 OAC1 SSB2 TCD1 ERG24 MSP1
PEX19 UBC BFR1 ARC15 YTP1 PET8 RPT5 ERG6
